Organism: Mus musculus
Source: Mouse Genome Informatics, Mammalian Phenotype annotations of single-gene genotypes

Genes whose perturbation gives this phenotype (3):
- Rdh10 (retinol dehydrogenase 10 (all-trans)): Rdh10<trex>/Rdh10<trex> PMID:17473173
- Pgap1 (post-GPI attachment to proteins 1): Pgap1<tm1Osb>/Pgap1<tm1Osb> PMID:17711852
- Col2a1 (collagen, type II, alpha 1): Col2a1<tm1.1Ksec>/Col2a1<tm1.1Ksec> PMID:20730911

Phenotype: absent nasal cavity
absence of the cavity of the respiratory tract that extends from the nares to the pharynx; the nasal cavity is lined with ciliated mucosa
Identifier: MP:0013817
Synonyms: absent cavity of nose; absent cavity of olfactory apparatus; absent nasal canal; absent nasal conduit space; absent nasal fossa; absent olfactory chamber cavity
Parent terms: is a abnormal nasal cavity morphology
